Organism: Sus scrofa
Source: Gene Ontology annotations
Aspect: biological process
Evidence codes: IEA electronic annotation

Genes annotated directly (1):
- AGER (advanced glycosylation end-product specific receptor): involved in, IEA

GO term: negative regulation of long-term synaptic depression
Any process that stops, prevents or reduces the frequency, rate or extent of long term synaptic depression.
Identifier: GO:1900453
Synonyms: down regulation of long term synaptic depression; down-regulation of long term synaptic depression; downregulation of long term synaptic depression
Parent terms: is a negative regulation of biological process; is a positive regulation of synaptic transmission; is a regulation of long-term synaptic depression
Regulates: negatively regulates long-term synaptic depression
